# abnormal horsetail nucleus morphology

Organism: Schizosaccharomyces pombe
Source: PomBase single-locus phenotype annotations

A physical cellular phenotype in which the size, shape, or structure of the horsetail nucleus is abnormal. The horsetail nucleus forms during the rapid oscillatory movement at meiotic prophase I.

Genes whose perturbation gives this phenotype (14):
- akr1 (palmitoyltransferase Akr1): akr1delta (deletion, microscopy) PMID:36650056
- atg1 (autophagy serine/threonine protein kinase Atg1): atg1-m14 (partial_amino_acid_deletion, Not assayed or wild type, microscopy) PMID:26696398
- atg14 (protein Atg14): atg14-22 (partial_amino_acid_deletion, Not assayed or wild type, microscopy) PMID:26696398
- atg7 (activating enzyme Atg7p): atg7-m1 (partial_amino_acid_deletion, Not assayed or wild type, microscopy) PMID:26696398
- bqt1 (bouquet formation protein Bqt1): bqt1delta (deletion, microscopy) PMID:16615890
- bqt2 (bouquet formation protein Bqt2): bqt2delta (deletion, microscopy) PMID:16615890
- csn1 (COP9/signalosome complex subunit Csn1): csn1-E46 (partial_amino_acid_deletion, Not assayed or wild type, microscopy) PMID:25492408; csn1delta (deletion, microscopy) PMID:25492408
- kms1 (protein Kms1): kms1-1 (partial_nucleotide_deletion, Not assayed or wild type, microscopy) PMID:9150257
- rap1 (telomere-binding protein Rap1): lot2-s17 (unknown, Not assayed or wild type, microscopy) PMID:9572142
- rec8 (meiotic cohesin complex kleisin subunit Rec8): rec8delta (deletion, microscopy) PMID:25579976
- rik1 (CLRC ubiquitin ligase complex WD repeat protein Rik1): rik1delta (deletion, microscopy) PMID:15197176
- sey1 (GTP-binding protein Sey1): sey1delta (deletion, microscopy) PMID:36650056
- taz1 (telomere length regulator): taz1-uv3 (amino_acid_mutation, Not assayed or wild type, microscopy) PMID:9572142; taz1-uv3 (amino_acid_mutation, Not assayed or wild type, microscopy) PMID:17632059; taz1delta (deletion, microscopy) PMID:9572143
- tht1 (nuclear membrane protein Tht1): tht1delta (deletion, microscopy) PMID:36650056

Identifier: FYPO:0002890
Synonyms: abnormal horsetail nuclear morphology
Parent terms: is a abnormal nuclear morphology during meiosis I
